Phenotype: pseudocoelom morphology variant
Species: Caenorhabditis elegans
Database: WormBase phenotype annotations
Description: Any variation in the appearance of the body cavity compared to control. In C. elegans , an aberrancy in the psedocoelom can involve an accumulation of fluids or fluorescent reporters.
Identifier: WBPhenotype:0000949
Parent terms: is a body region morphology variant; is a pericellular component morphology variant; is a extracellular component phenotype

Genes whose perturbation gives this phenotype (9):
- cdr-1 (CaDmium Responsive): (RNAi) WBPaper00024695
- cdr-4 (CaDmium Responsive): (RNAi) WBPaper00031378
- cdr-6 (CaDmium Responsive): (RNAi) WBPaper00031378
- ima-3 (Importin subunit alpha-3): (RNAi) WBPaper00004711
- vha-1 (V-type proton ATPase 16 kDa proteolipid subunit c 1): (RNAi) WBPaper00027697
- vha-13 (V-type proton ATPase catalytic subunit A): (RNAi) WBPaper00027697
- vha-4 (V-type proton ATPase 21 kDa proteolipid subunit c''): (RNAi) WBPaper00027697
- vha-5 (V-type proton ATPase 116 kDa subunit a 2): (RNAi) WBPaper00027697
- vha-8 (V-type proton ATPase subunit E): (RNAi) WBPaper00027697
